# Heart - Left Ventricle Female 40-49

Organism: Homo sapiens
Source: Enrichr library GTEx Tissues V8 2023
Set type: genes expressed above or below average in a tissue or tissue sample
Resource: https://gtexportal.org/home/

Up-regulated or higher (100):
- ACTC1 (actin alpha cardiac muscle 1)
- ANKRD1 (ankyrin repeat domain 1)
- ASB18 (ankyrin repeat and SOCS box containing 18)
- BCO2 (beta-carotene oxygenase 2)
- BZW2 (basic leucine zipper and W2 domains 2)
- CASQ2 (calsequestrin 2)
- CCDC141 (coiled-coil domain containing 141)
- CDH2 (cadherin 2)
- CHCHD10 (coiled-coil-helix-coiled-coil-helix domain containing 10)
- CKMT2 (creatine kinase, mitochondrial 2)
- COQ10A (coenzyme Q10A)
- COX5A (cytochrome c oxidase subunit 5A)
- COX7A1 (cytochrome c oxidase subunit 7A1)
- COX7B (cytochrome c oxidase subunit 7B)
- CPT1B (carnitine palmitoyltransferase 1B)
- CRYAB (crystallin alpha B)
- CSDC2 (cold shock domain containing C2)
- CSRP3 (cysteine and glycine rich protein 3)
- CYP2J2 (cytochrome P450 family 2 subfamily J member 2)
- DAND5 (DAN domain BMP antagonist family member 5)
- DECR1 (2,4-dienoyl-CoA reductase 1)
- ECSIT (ECSIT signaling integrator)
- ERVMER34-1 (endogenous retrovirus group MER34 member 1, envelope)
- ETFDH (electron transfer flavoprotein dehydrogenase)
- FABP3 (fatty acid binding protein 3)
- FGF18 (fibroblast growth factor 18)
- FHL2 (four and a half LIM domains 2)
- FHOD3 (formin homology 2 domain containing 3)
- FITM2 (fat storage inducing transmembrane protein 2)
- FLNC (filamin C)
- GATA4 (GATA binding protein 4)
- GJA3 (gap junction protein alpha 3)
- GOT1 (glutamic-oxaloacetic transaminase 1)
- GRIP2 (glutamate receptor interacting protein 2)
- HHATL (hedgehog acyltransferase like)
- HRC (histidine rich calcium binding protein)
- HSPB3 (heat shock protein family B (small) member 3)
- HSPB7 (heat shock protein family B (small) member 7)
- ITGB1BP2 (integrin subunit beta 1 binding protein 2)
- KLHL31 (kelch like family member 31)
- LARGE1 (LARGE xylosyl- and glucuronyltransferase 1)
- LRRC10 (leucine rich repeat containing 10)
- LSMEM2 (leucine rich single-pass membrane protein 2)
- MAPKAPK3 (MAPK activated protein kinase 3)
- MDH1 (malate dehydrogenase 1)
- MFN2 (mitofusin 2)
- MLYCD (malonyl-CoA decarboxylase)
- MPC1 (mitochondrial pyruvate carrier 1)
- MT1HL1 (metallothionein 1H like 1)
- MTUS2 (microtubule associated scaffold protein 2)
- MYBPC3 (myosin binding protein C3)
- MYH7 (myosin heavy chain 7)
- MYH7B (myosin heavy chain 7B)
- MYL2 (myosin light chain 2)
- MYL3 (myosin light chain 3)
- MYLK3 (myosin light chain kinase 3)
- MYOZ2 (myozenin 2)
- MYZAP (myocardial zonula adherens protein)
- NDUFA1 (NADH:ubiquinone oxidoreductase subunit A1)
- NDUFAB1 (NADH:ubiquinone oxidoreductase subunit AB1)
- NDUFS6 (NADH:ubiquinone oxidoreductase subunit S6)
- NEBL (nebulette)
- NKX2-5 (NK2 homeobox 5)
- NMRK2 (nicotinamide riboside kinase 2)
- OGDH (oxoglutarate dehydrogenase)
- OXCT1 (3-oxoacid CoA-transferase 1)
- PDE1C (phosphodiesterase 1C)
- PDHA1 (pyruvate dehydrogenase E1 subunit alpha 1)
- PKP2 (plakophilin 2)
- PLN (phospholamban)
- POPDC2 (popeye domain cAMP effector 2)
- PPM1K (protein phosphatase, Mg2+/Mn2+ dependent 1K)
- PTDSS1 (phosphatidylserine synthase 1)
- RBM20 (RNA binding motif protein 20)
- RD3L (RD3 like)
- RNF207 (ring finger protein 207)
- RYR2 (ryanodine receptor 2)
- SCN10A (sodium voltage-gated channel alpha subunit 10)
- SCN5A (sodium voltage-gated channel alpha subunit 5)
- SDHA (succinate dehydrogenase complex flavoprotein subunit A)
- SLC25A4 (solute carrier family 25 member 4)
- SLC41A1 (solute carrier family 41 member 1)
- SLC4A3 (solute carrier family 4 member 3)
- SLC8A1 (solute carrier family 8 member A1)
- SMCO1 (single-pass membrane protein with coiled-coil domains 1)
- SMPX (small muscle protein X-linked)
- SMYD1 (SET and MYND domain containing 1)
- SMYD2 (SET and MYND domain containing 2)
- SRL (sarcalumenin)
- TCF15 (transcription factor 15)
- TECRL (trans-2,3-enoyl-CoA reductase like)
- TENM2 (teneurin transmembrane protein 2)
- TNNI3 (troponin I3, cardiac type)
- TNNI3K (TNNI3 interacting kinase)
- TNNT2 (troponin T2, cardiac type)
- TPM1 (tropomyosin 1)
- TRIM55 (tripartite motif containing 55)
- UQCRC1 (ubiquinol-cytochrome c reductase core protein 1)
- XIRP1 (xin actin binding repeat containing 1)
- XPR1 (xenotropic and polytropic retrovirus receptor 1)
